# poly-pyrimidine tract binding

Organism: Homo sapiens
Source: Gene Ontology annotations
Aspect: molecular function
Evidence codes: IBA biological aspect of ancestor; TAS traceable author statement

Binding to a stretch of pyrimidines (cytosine or uracil) in an RNA molecule.

Genes annotated directly (2):
- PTBP1 (polypyrimidine tract binding protein 1): enables, TAS PMID:1906036
- U2AF2 (U2 small nuclear RNA auxiliary factor 2): enables, IBA

Further genes annotated to more specific terms (20):
MSI1, PNPT1, RBMS3, MSI2, PABPC1, HNRNPU, ATXN1, KHDRBS2, HNRNPC, KHDRBS1, DAZAP1, IFIT5, MCRS1, SSB, DIS3L2, PABPC4, HNRNPH1, FMR1, PATL1, RBM11

Identifier: GO:0008187
Parent terms: is a single-stranded RNA binding
Child terms with annotated genes: poly(U) RNA binding (19); poly(C) RNA binding (1)
